# nephrotic syndrome type 26

Organism: Drosophila melanogaster
Source: Alliance of Genome Resources disease annotations
Evidence codes: IEA electronic annotation

A familial nephrotic syndrome characterized by onset of proteinuria in the first months or years of life that has material basis in homozygous or compound heterozygous mutation in the LAMA5 gene on chromosome 20q13.

Associated genes (1):
- LanA (Laminin A): implicated via orthology, IEA based on LAMA5 (Hsa), Lama5 (Mmu)

Identifier: DOID:0061193
Synonyms: NEPHROTIC SYNDROME, IIA 26; NPHS26
Parent terms: is a autosomal recessive disease; is a familial nephrotic syndrome
